Organism: Homo sapiens
Source: Enrichr library PFOCR Pathways 2023
Set type: genes read from a pathway figure of a published paper
Resource: https://pfocr.wikipathways.org/

Genes (9):
- DEPTOR (DEP domain containing MTOR interacting protein)
- AKT1 (AKT serine/threonine kinase 1)
- C6 (complement C6)
- MTOR (mechanistic target of rapamycin kinase)
- UCP1 (uncoupling protein 1)
- FGF21 (fibroblast growth factor 21)
- MLST8 (MTOR associated protein MLST8)
- FOXC2 (forkhead box C2)
- RICTOR (RPTOR independent companion of MTOR complex 2)

Gene list: PMC4811695 F3
Study: PMC4811695
